# embryonic brain cell line

Organism: Homo sapiens
Source: Harmonizome dataset TISSUES Text-mining Tissue Protein Expression Evidence Scores
Set type: tissue
Association: protein-tissue associations from automated text-mining of biomedical literature
Measurement: association by text-mining

Genes (9):
PSCA, CDK5, APP, VDR, ENO2, STAT3, PCNA, NGF, CASP3
